# rectal epithelium(WBbt:0005800)

Organism: Caenorhabditis elegans
Source: WormEnrichr library Anatomic Associations WormBase 2018
Set type: genes associated with an anatomical structure

Genes (71):
aakg-4 aakg-5 add-1 akt-2 C01B10.3 cdh-4 cle-1 crml-1 crp-1 ddb-1 dgn-1 dhhc-4 did-2 dop-4 dpy-31 egl-5 exc-4 exc-5 F13D12.3 gon-14 grd-12 grd-13 grd-14 grd-5 grl-10
grl-17 grl-29 grl-4 grl-5 grl-8 hog-1 hst-3.1 igcm-3 inx-10 inx-12 inx-13 inx-3 inx-8 inx-9 itr-1 K10C3.4 lin-26 lnkn-1 mab-10 mir-57 nas-27 nas-30 nas-37 nas-7 ncr-1
nhr-41 nhr-69 nhr-85 pes-4 pes-8 pha-4 pigv-1 R02E4.1 rig-6 sek-1 sel-2 snr-5 spsb-1 tag-123 ten-1 trak-1 tsp-21 vav-1 wrt-10 ZK792.1 ZK829.7
